Organism: Homo sapiens
Source: Gene Ontology annotations
Aspect: biological process
Evidence codes: IBA biological aspect of ancestor; IDA direct assay; IEA electronic annotation; TAS traceable author statement

Genes annotated directly (5):
- ERCC5 (ERCC excision repair 5, endonuclease): involved in, IDA PMID:9927729
- NEIL3 (nei like DNA glycosylase 3): involved in, TAS
- NTHL1 (nth like DNA glycosylase 1): involved in, IDA PMID:15358233; IDA PMID:9927729; IEA; IBA
- OGG1 (8-oxoguanine DNA glycosylase): involved in, IBA
- TDG (thymine DNA glycosylase): involved in, IEA; IBA

Further genes annotated to more specific terms (7):
- MBD4 (methyl-CpG binding domain 4, DNA glycosylase)
- MPG (N-methylpurine DNA glycosylase)
- MUTYH (mutY DNA glycosylase)
- NEIL1 (nei like DNA glycosylase 1)
- NEIL2 (nei like DNA glycosylase 2)
- SMUG1 (single-strand-selective monofunctional uracil-DNA glycosylase 1)
- UNG (uracil DNA glycosylase)

GO term: base-excision repair, AP site formation
The formation of an AP site, a deoxyribose sugar with a missing base, by DNA glycosylase which recognizes an altered base in DNA and catalyzes its hydrolytic removal. This sugar phosphate is the substrate recognized by the AP endonuclease, which cuts the DNA phosphodiester backbone at the 5' side of the altered site to leave a gap which is subsequently repaired.
Identifier: GO:0006285
Parent terms: is a DNA metabolic process; part of base-excision repair
Child terms with annotated genes: depurination (4); depyrimidination (8); base-excision repair, AP site formation via deaminated base removal (1)
